Organism: Caenorhabditis elegans
Source: WormEnrichr library GO Biological Process GeneRIF Predicted zscore
Set type: genes predicted for the term from their co-expression with genes already linked to it

Genes (200):
cip-2A, pig-1, dna-2, zyg-12, pqn-59, ZK688.5, ama-1, hrpu-1, T19B4.5, wee-1.3, tmem-131, maco-1, egg-2, apr-1, swsn-7, dgk-4, xpo-1, egg-1, hat-1, pqn-87, ifet-1, Y56A3A.16, wnk-1, Y57A10A.31, inpp-4B,
mtm-3, athp-1, cpg-1, him-1, cmtr-1, Y41D4B.4, gld-1, ccr-4, egg-6, smc-3, capg-1, snrp-200, tlk-1, F54E12.2, npp-6, F26G1.1, mip-2, mut-7, ints-1, zwl-1, gex-3, npp-3, npp-10, mrp-4, B0511.12,
unc-40, luc-7L3, ubr-5, nmy-2, daf-18, hcp-1, scc-3, sinh-1, rbm-26, npp-8, emb-5, hsr-9, C06A1.4, cept-2, efa-6, hcp-4, clk-2, tbcd-1, pqn-20, usp-48, srgp-1, prp-8, cbd-1, mcd-1, F33E11.3,
cye-1, sep-1, trcs-2, fcho-1, him-6, klp-19, par-4, tsct-2, chs-1, ima-2, D1044.6, ssl-1, Y34D9A.7, mcm-2, Y77E11A.7, math-33, lin-13, mex-1, arid-1, wve-1, tres-1, gld-4, ani-1, ced-9, sumv-1,
hrde-1, wdr-5.3, rskn-1, M106.2, C50F2.2, C32D5.10, uba-2, let-711, tim-1, puf-11, gsox-1, npp-14, dhhc-8, rict-1, smc-4, nefr-1, gla-3, scc-2, spt-5, cyk-4, icp-1, pold-1, top-2, F31F6.1, taf-6.2,
attf-3, lat-1, T24D1.3, F56C9.10, zyg-9, pole-1, sqv-5, scc-1, apc-17, npp-9, Y48G1C.8, orc-1, rga-3, hcp-6, ergo-1, C50B6.3, ptc-1, let-765, Y92H12BR.3, isw-1, slmp-1, par-3, npp-21, tbc-2, R10E4.11,
hpo-40, gon-4, lem-3, sur-2, sin-3, F53F8.5, mask-1, F41H10.3, pod-1, wago-1, mre-11, bltp-2, citk-2, Y59A8B.21, nemp-1, unc-71, rme-2, M03C11.3, smc-6, glp-1, rcor-1, lex-1, W04A8.6, F13B12.6, sel-5,
parp-1, ztf-20, sup-17, phf-10, memi-3, ced-3, sas-1, crml-1, dpy-28, elli-1, Y53F4B.9, npp-7, lem-2, ppm-1.D, memi-1, ubxn-3, acs-13, vab-1, gld-3, K12D12.5, kin-4, lin-36, puf-5, imb-3, mrp-7

Gene set: mitotic cell cycle phase transition (GO:0044772)
